Organism: Homo sapiens
Source: UniBind robust binding sites (part 2 of 3)
Method: ChIP-seq peaks with a well-placed motif match, within 1000 bases of a transcription start site; from most of the collection's experiments

Genes with a site, most supported first, continued:
ZRANB3, UBXN4, MCM6, STAM2, AC079790.2, NR4A2, CCDC148, MARCHF7, AC009961.1, PSMD14, PSMD14-DT, PHOSPHO2, CFAP210, ENSG00000213160, DYNC1I2, HAT1, ATF2, MIR933, AC096649.1, PDE1A, ZC3H15, PMS1, ORMDL1, SF3B1, HSPE1,
HSPD1, HSPE1-MOB4, SGO2, ORC2, ENSG00000183308, STRADB, TRAK2, ABI2, AC080075.1, KLF7, MIR7845, KANSL1L, AC006994.2, AC072062.1, CXCR2, STK16, GLB1L, DES, SLC4A3, LOC124908064, ENSG00000289018, COPS7B, AC064852.1, ATG16L1, SH3BP4,
HDAC4-AS1, GPC1, ATG4B, THAP4, ENSG00000289556, RSPO4, PSMF1, AL110114.1, LOC100289473, LRRN4, JAG1, SNX5, HM13, RALY, RALY-AS1, TP53INP2, GSS, MYL9, TGIF2, TGIF2-RAB5IF, RAB5IF, TTI1, RPRD1B, PLCG1, PLCG1-AS1,
AL035447.1, AL021578.1, LOC101927377, ENSG00000289329, ARFGEF2, ZNFX1, ZFAS1, SNORD12C, ENSG00000274760, ENSG00000277830, ENSG00000287886, RTF2, AL109806.2, PMEPA1, NKILA, LINC00320, USP16, AF129075.2, ENSG00000156273, ENSG00000237945, ENSG00000279365, DYRK1A, AP001437.1, AP001407.1, CFAP410,
AP001062.2, AP001476.3, LSS, MCM3AP-AS1, BCL2L13, UFD1, CDC45, LHFPL7, ENSG00000289489, ZNRF3, ZMAT5, UQCR10, AC004882.3, LIMK2, RBFOX2, H1-0, ACO2, ENSG00000184068, SREBF2, RRP7A, EFCAB6, EFCAB6-DT, SAMM50, NUP50, TBC1D22A,
CHKB-CPT1B, EGOT, ENSG00000275981, BHLHE40, RAF1, ENSG00000290072, ENSG00000228242, RBSN, ENSG00000289750, RAB5A, EFHB, ZNF385D-AS2, RPL15, NKIRAS1, RARB, ENSG00000224858, RNU6-1301P, OXSR1, HIGD1A, ENSG00000280571, DHX30, QRICH1, ENSG00000290315, KLHDC8B, RNA5SP130,
MIR5193, RBM5, RBM5-AS1, AC096920.1, DUSP7, POC1A, TASOR, SLMAP, SNRPB2P1, MAGI1, ILF2P1, SLC25A26, LOC105377155, LSP1P2, ENSG00000242953, AC117462.1, GBE1, ARL6, AC091212.1, ENSG00000184220, ENSG00000241754, LINC02044, ENSG00000241397, PLA1A, GOLGB1,
SEC22A, HEG1, RPN1, RAB7A, ISY1, ISY1-RAB43, ENSG00000288996, H1-10, ALG1L2, ANAPC13, CEP63, STAG1, STAG1-DT, MRAS, COPB2, COPB2-DT, AC110716.1, SLC9A9, PLOD2, TIPARP, LINC00886, ENSG00000240875, RSRC1, MFSD1, AC080013.5,
PDCD10, SERPINI1, PLD1, TBL1XR1, USP13, ABCF3, VPS8, SENP2, LPP-AS2, OSTN, PCYT1A, DOK7, GRPEL1, BOD1L1, MIR5091, ENSG00000288951, RBPJ, N4BP2, ENSG00000205794, CHIC2, AASDH, ENSG00000269921, TECRL, MOB1B, MOB1B-AS1,
LOC107986208, MTHFD2L, AC093677.2, RCHY1, THAP6, CDKL2, STBD1, SEC31A, LIN54, HELQ, MRPS18C, NUDT9, HERC3, PDLIM5, EIF4E, AC019131.1, LAMTOR3, UBE2D3, ENSG00000246560, CYP2U1, CYP2U1-AS1, HADH, ZGRF1, LARP7, SEC24D,
FAT4, PGRMC2, ENSG00000290022, ZNF827, LRBA, FHIP1A, FHIP1A-DT, AC107074.1, GUCY1A1, RAPGEF2, CPE, CBR4, ENSG00000251445, SAP30, SAP30-DT, ENSG00000288776, ASB5, LRP2BP, ANKRD37, UFSP2, CFAP96, SORBS2-AS1, FAT1, LINC02514, BRD9P2,
ENSG00000285522, LOC124901165, ICE1, ICE1-DT, LINC02217, LINC02241, ZBTB35, ENSG00000287367, MTREX, DHX29, GPBP1, ENSG00000289152, AC008558.1, SLC30A5, FCHO2, ENSG00000272081, HOMER1, CMYA5, ENSG00000250258, AC026726.1, VCAN, MEF2C, ARRDC3-AS1, ENSG00000249776, RHOBTB3,
AC008840.1, RGMB, MACIR, DMXL1, ENSG00000249494, ENSG00000248752, FNIP1, ENSG00000273217, ENSG00000279584, MIR6830, ZCCHC10, ENSG00000287054, MIR3661, CDC23, PCDHAC2, AC010223.1, PCDHGA3, RNU7-156P, LARS1, FBXO38, ENSG00000247199, RPS14, IRGM, GEMIN5, CLINT1,
PWWP2A, TENM2, PANK3, DUSP1, LOC105377730, ENSG00000289170, BNIP1, ENSG00000253172, BOD1, NSD1, ENSG00000248996, MAML1, HUS1B, ENSG00000280423, LOC100507336, TGILR, AL162718.3, PAK1IP1, C6orf52, ENSG00000285639, JARID2-AS1, ATXN1, ENSG00000229931, RBM24, ENSG00000287559,
LNC-LBCS, MBOAT1, ENSG00000227803, C6orf62, LINC02828, RIPOR2, H2AC4, H2BC4, ENSG00000291336, H2AC6, ENSG00000289117, ENSG00000291338, ZNF165, AL121944.1, ZSCAN9, ZSCAN31, ENSG00000289467, ENSG00000290051, ENSG00000224157, TRIM39, HCG18, ENSG00000270604, MRPS18B, MDC1, TUBB,
ENSG00000272273, VWA7, BRD2, AL645941.1, BAK1, TAF11, ANKS1A, BYSL, MED20, ENSG00000288721, SUPT3H, ADGRF4, GSTA4, AL033384.2, OGFRL1, MTO1, FILIP1, LINC02542, AL138731.1, PNISR, ENSG00000228506, LIN28B-AS1, ENSG00000290011, PREP, PDSS2,
SNX3, ENSG00000286562, Z99289.2, LAMA4, ASF1A, HEY2-AS1, HEY2, TMEM244, STX7, AHI1, AHI1-DT, ENSG00000286452, TAB2, TFB1M, LOC115308161, WTAP, AGPAT4, Z97205.1, PHF10, GET4, AC102953.2, EIF3B, GNA12, AC092428.1, ENSG00000273084,
LINC02983, C1GALT1, ETV1, ENSG00000105889, KLHL7, ENSG00000230658, MALSU1, AC004129.3, AVL9, ENSG00000229358, ENSG00000281332, KBTBD2, DPY19L2P1, TBX20, ENSG00000289335, ENSG00000234457, AC004854.2, SEPTIN7P2, ENSG00000291208, GTF2IP9, BAZ1B, GTF2I-AS1, CCDC146, ENSG00000214439, ENSG00000291121,
MAGI2, SEMA3C, AC000058.1, CYP51A1, CYP51A1-AS1, ZNF394, ZKSCAN5, ZNF655, ENSG00000272647, ZNF3, ZCWPW1, MEPCE, SRRT, AZGP1P2, FAM185A, AC105052.5, HBP1, PNPLA8, IFRD1, LOC128031837, ENSG00000288640, LSMEM1, MIR3666, TES, ENSG00000279086,
MET, ST7-OT4, ST7-AS1, ENSG00000273596, ENSG00000288635, NDUFA5, LMOD2, WASL, WASL-DT, METTL2B, ENSG00000238072, ENSG00000288881, SVOPL, AC005229.4, PDIA4, ZNF398, ZNF775, ABCB8, ENSG00000290095, AC087269.3, RNU7-55P, ENSG00000253695, PINX1, LINC00208, AC107918.6,
MICU3, ENSG00000289225, ASAH1, CCAR2, RHOBTB2, TNFRSF10B, TNFRSF10B-AS1, PNOC, AC021678.2, ENSG00000259196, DCTN6, DCTN6-DT, RBPMS, UBXN8, TTI2, SNORD13, DUSP26, ERLIN2, LOC102723701, SLC20A2, SMIM19, ENSG00000253330, SPIDR, NSMAF, RAB2A,
ENSG00000251396, RDH10, RPL7, CRISPLD1, ZFHX4, SNX16, LINC02235, RUNX1T1, VIRMA, VIRMA-DT, LAPTM4B, KLF10, ENSG00000253669, AZIN1, ATP6V1C1, AP003550.1, ABRA, ZHX1, ATAD2, LRATD2, ENSG00000253438, ENSG00000253225, ADCK5, PUM3, ENSG00000289552,
IFT74, NFX1, DCAF12, VCP, STOML2, ATOSB, CCDC107, RMRP, GNE, AL591543.1, PABIR1, BANCR, ENTREP1, ENSG00000289159, ABHD17B, VPS13A, VPS13A-AS1, HNRNPK, RMI1, MIR3153, ENSG00000289123, SPTLC1, FAM120AOS, TMOD1, XPA,
AL359710.1, SLC44A1, PTBP3, GSN, RBM18, MRRF, SCAI, ENSG00000229582, SLC25A25, NAIF1, PTPA, AL161785.2, LOC124900275, NUP214, FAM78A, GFI1B, MIR548AW, TMEM250, RNF208, GPM6B, SRPX, YIPF6, ENSG00000289038, RLIM, PBDC1,
ENSG00000289923, ALG13, BCORL1, FHL1, EOLA1, ENSG00000241489, EOLA1-DT, ISG15, AL645608.1, SDF4, B3GALT6, UBE2J2, INTS11, CPTP, AURKAIP1, ATAD3A, CDK11A, ENSG00000227775, NADK, GNB1, PANK4, ENSG00000227589, GFOD3P, ICMT, ICMT-DT,
DNAJC11, ENO1, ENO1-AS1, UBIAD1, NPPB, DHRS3, ENSG00000288927, TMEM51, TMEM51-AS1, DNAJC16, CLCNKA, ENSG00000227959, SZRD1, NECAP2, CROCCP3, RNU1-1, AL137802.2, ENSG00000285853, RNU1-2, MRTO4, EMC1, MUL1, LINC00339, LINC01635, ENSG00000289694,
ZBTB40, ZNF436, PITHD1, ELOA-AS1, GALE, SRSF10, CLIC4, AL445471.2, ENSG00000284657, RSRP1, AL031432.3, MAN1C1, EXTL1, DHDDS, AL512408.1, GPATCH3, TMEM222, MAP3K6, IFI6, STX12, AL020997.2, PPP1R8, ENSG00000286433, RPA2, EPB41,
MECR, AL161638.2, ENSG00000284543, KHDRBS1, CCDC28B, EIF3I, TMEM234, BSDC1, RBBP4, TSLIG1, NHSL3, MIR3605, ZMYM6, ZMYM1, ENSG00000271741, NCDN, KIAA0319L, THRAP3, MTF1, INPP5B, UTP11, PABPC4, AC119677.1, SCMH1, LOC124904158,
HIVEP3, P3H1, C1orf50, ENSG00000283580, SLC2A1, SLC2A1-DT, AL139289.3, KDM4A, ENSG00000284989, ST3GAL3, ENSG00000236200, DMAP1, RNU5F-1, SNORD46, EIF2B3, UROD, TOE1, MUTYH, PRDX1, AKR1A1, NASP, ENSG00000289407, PIK3R3, RAD54L, NSUN4,
TTC39A, EPS15, NRDC, RPL9P12, TUT4, CPT2, NDC1, PRKAA2, CACHD1, GNG12, GNG12-AS1, ENSG00000234383, DEPDC1, DEPDC1-AS1, LRRC40, SRSF11, ANKRD13C, ANKRD13C-DT, ENSG00000271618, RABGGTB, SNORD45C, DNAJB4, AC103591.3, ADGRL2, TTLL7,
PRKACB, RPF1, BCL10, ENSG00000223653, SH3GLB1, CLCA4-AS1, HS2ST1, SELENOF, GBP1, GBP6, ZNF326, ENSG00000228175, TGFBR3, RPL5, DNTTIP2, ENSG00000235501, ENSG00000230427, ALG14, TLCD4, TLCD4-RWDD3, RWDD3, RWDD3-DT, PTBP2, AGL, SLC35A3,
AC118553.1, ENSG00000283761, RNPC3, RNPC3-DT, AL359258.2, PRPF38B, ENSG00000290126, WDR47, AL356488.2, SCARNA2, SYPL2, ATXN7L2, GSTM4, STRIP1, LOC105378895, WDR77, ATP5PB, INKA2, INKA2-AS1, DDX20, WNT2B, LRIG2, LRIG2-DT, RSBN1, AL137856.1,
DCLRE1B, AP4B1, TRIM33, CSDE1, MAB21L3, ATP1A1, ATP1A1-AS1, LINC01762, AL358072.1, TENT5C, TENT5C-DT, WDR3, GDAP2, WARS2, RNVU1-2A, RNVU1-6, ENSG00000233396, AC239799.2, ENSG00000287978, CHD1L, BCL9, ACP6, AC241644.3, ENSG00000206828, LINC00869,
H2BC18, H2BC19P, H2AC18, ENSG00000290791, PLEKHO1, MRPS21, MCL1, LOC107985203, ARNT, AL590133.1, PRUNE1, BNIPL, LYSMD1, ENSG00000163156, PIP5K1A, RFX5, RFX5-AS1, POGZ, TUFT1, AL365436.2, S100A2, ILF2, DENND4B, ENSG00000289935, HAX1,
AQP10, ADAR, PYGO2, ENSG00000271380, FLAD1, ENSG00000289103, SLC50A1, TRIM46, KRTCAP2, THBS3-AS1, MIR92B, FDPS, RUSC1, RUSC1-AS1, RIT1, KHDC4, SSR2, LOC105371729, MEX3A, PMF1, PMF1-BGLAP, MEF2D, BCAN-AS2, NES, LINC01704,
DCAF8, DCAF8-DT, VANGL2, USF1, ENSG00000289121, PPOX, ENSG00000290115, SDHC, HSPA6, DUSP12, UAP1, ENSG00000259788, RNU6-171P, LOC107985451, AL356441.1, UCK2, TADA1, CREG1, TIPRL, SFT2D2, SLC19A2, Z99572.1, FIRRM, METTL18, SUCO,
KLHL20, DARS2, CENPL, CACYBP, LOC105371622, RALGPS2, ENSG00000273062, TOR1AIP1, AL353708.3, CEP350, AL353708.1, KIAA1614, GLUL, SMG7-AS1, EDEM3, IVNS1ABP, ENSG00000273004, CDC73, ASPM, ZBTB41, ENSG00000290127, C1orf53, DDX59, DDX59-AS1, CSRP1,
CSRP1-AS1, ENSG00000235121, ENSG00000223774, RNPEP, ELF3, UBE2T, ACTG1P25, ENSG00000291234, KLHL12, TMEM183A, ENSG00000288925, PPP1R15B, ENSG00000288934, PIK3C2B, NUAK2, RASSF5, DYRK3, DYRK3-AS1, YOD1, CD55, CD46, G0S2, C1orf74, ENSG00000203706, LPGAT1-AS1,
DTL, INTS7, AC092803.1, AC092803.4, ATF3, FLVCR1, FLVCR1-DT, PROX1-AS1, AC011700.1, LYPLAL1, LYPLAL1-DT, BPNT1, ENSG00000221571, LOC124900455, LINC01352, AL445423.1, TAF1A, TAF1A-AS1, SEPTIN7P13, ENSG00000291068, FBXO28, CNIH4, SRP9, ACBD3, COQ8A,
OBSCN-AS1, NUP133, ENSG00000223635, URB2, TAF5L, COG2, LOC124904546, TTC13, ARV1, ENSG00000274121, SIPA1L2, NTPCR, ENSG00000282097, TOMM20, SNORA14B, NID1, LGALS8, LGALS8-AS1, MTR, RPL35P1, LINC01139, AL359551.1, ENSG00000288723, MAP1LC3C, LOC100420879,
SDCCAG8, CEP170, ZBTB18, ENSG00000289055, ADSS2, DESI2, ENSG00000286747, OR14K1, PGBD2, PITRM1, LINC02669, AL513303.1, AL596094.1, RBM17, PFKFB3, PFKFB3-AS1, KIN, ATP5F1C, GATA3, GATA3-AS1, CELF2, PROSER2, CDC123, NUDT5, PRPF18,
RPP38, RPP38-DT, MINDY3, DNAJC1, KIAA1217, ANKRD26, MASTL, YME1L1, BAMBI, ENSG00000290014, MIR604, ZNF438, EPC1, EPC1-AS1, ENSG00000233825, ITGB1, ITGB1-DT, RPL23P11, MIR4683, ENSG00000287528, NAMPTP1, HNRNPF, ZNF32, TMEM72-AS1, AL353801.3,
MARCHF8, FRMPD2, ENSG00000236208, PRKG1, TFAM, ARID5B, JMJD1C-AS1, HERC4, ENSG00000234102, HK1, COL13A1, MACROH2A2, SAR1A, EIF4EBP2, UNC5B, ECD, FAM149B1, MRPS16, ENSG00000227540, SYNPO2L-AS1, AC022400.4, VCL, ADK, VDAC2, ZNF503-AS2,
POLR3A, PPIF, AL133481.1, PRXL2A, SH2D4B, CCSER2, GRID1, WAPL, WAPL-DT, GLUD1, ATAD1, CFL1P1, STAMBPL1, HECTD2, FGFBP3, FGFBP3-AS1, KIF11, NOC3L, TBC1D12, CCNJ, ZNF518A, AC021037.1, ZDHHC16, EXOSC1, SCD,
ENSG00000231188, SLF2, AL138762.1, KAZALD1-DT, BTRC, POLL, MIR3158-1, MIR3158-2, NPM3, LDB1, NOLC1, ACTR1A, TRIM8, CNNM2, LOC107984265, NT5C2, PDCD11, ATP5MK, GSTO1, XPNPEP1, SMNDC1, DUSP5, SMC3, RNA5SP327, PDCD4,
NRAP, ENSG00000258114, FAM204A, LINC00867, ENSG00000271343, ATE1, ENSG00000226864, TACC2, IKZF5, ACADSB, EEF1AKMT2, ENSG00000258539, AL731577.2, ENSG00000289280, ZRANB1, BCCIP, UROS, FANK1, BNIP3, LRRC27, STK32C, ENSG00000226900, TUBGCP2, ZNF511, MIR6743,
IFITM3, TSPAN4, TOLLIP, TOLLIP-DT, DUSP8, CD81, LOC105376520, TSSC4, CDKN1C, NAP1L4, CARS1, AC108448.3, NUP98, PGAP2, FHIP1B, CNGA4, SMPD1, SYT9, TRIM66, RPL27A, SNORA3A, TMEM9B, ENSG00000254860, DENND5A, WEE1,
ENSG00000289518, LOC124902629, ENSG00000289919, ENSG00000255400, MICAL2, CYP2R1, ENSG00000255308, E2F8, PRMT3, ANO3, CCDC34, LIN7C, BDNF-AS, MPPED2, EIF3M, CSTF3, CSTF3-DT, HIPK3, CD59, NAT10, PDHX, APIP, TRIM44, RAG1, TRAF6,
ENSG00000280331, IFTAP, RAG2, ENSG00000255563, API5, AC068205.2, PRDM11, PEX16, PHF21A, MDK, AMBRA1, ZNF408, ARHGAP1, ARFGAP2, DDB2, MYBPC3, MTCH2, NUP160, ZDHHC5, MED19, TMX2, TMX2-CTNND1, LPXN, ZFP91, ENSG00000255073,
STX3, MS4A10, TMEM109, TMEM109-DT, TKFC, DDB1, TMEM258, MIR611, BEST1, FTH1, ENSG00000279491, TUT1, ENSG00000255508, MTA2, SNORA57, CSKMT, ENSG00000255432, C11orf98, UBXN1, TMEM179B, AP001160.3, MIR6748, RTN3, ZFTA, VEGFB,
AP001453.1, PRDX5, TRMT112, CDCA5, ZFPL1, ZNHIT2, AP003068.3, SYVN1, POLA2, ENSG00000285816, AP000944.6, TIGD3, ENSG00000289231, ENSG00000279243, AP000769.2, ENSG00000278217, MASCRNA, TALAM1, LTBP3, PCNX3, KAT5, CFL1, BANF1, EIF1AD, GAL3ST3,
AP001107.3, ENSG00000289560, B4GAT1, DPP3, ENSG00000255517, ENSG00000256349, RCE1, PPP1CA, CDK2AP2, ENSG00000289343, AP003385.3, LINC01488, LTO1, AP000879.1, NUMA1, LRRC51, LRTOMT, ARAP1, STARD10, ATG16L2, ENSG00000285693, FAM168A, RAB6A, AP002770.1, MRPL48,
DNAJB13, POLD3, THAP12, ACER3, RSF1, AAMDC, NDUFC2, NDUFC2-KCTD14, PCF11, CCDC90B, ENSG00000255234, DLG2, TMEM126B, TMEM126A, CREBZF, TMEM135, MIR4490, SLC36A4, DEUP1, CEP295, TAF1D, BKGD, ENSG00000284057, FAM76B, CEP57,
MAML2, CCDC82, JRKL, CNTN5, CEP126, YAP1-DT, BIRC3, BIRC2, ENSG00000288833, MMP12, AASDHPPT, KBTBD3, ALKBH8, CUL5, AP003307.1, ZC3H12C, DIXDC1, PTS, NCAM1, ZW10, ZBTB16, ENSG00000289230, BUD13, BUD13-DT, ZPR1,
BACE1, KMT2A, ARCN1, AP004609.1, TBCEL, AP001977.1, MIR125B1, TMEM218, ENSG00000289631, CHEK1, ENSG00000288907, CDON, SNX19, AP001775.2, AP003062.2, LOC105369595, RNU7-103P, WNT5B, TULP3, TEAD4, AC005908.2, COPS7A, AC125494.3, ENSG00000288814, CLEC6A,
YBX3, GSG1, ENSG00000289766, WBP11, C12orf60, STRAP, EPS8, LMO3, MIR3974, AEBP2, C2CD5, ENSG00000250166, MED21, STK38L, PPFIBP1, MRPS35, ENSG00000256377, CCDC91, AC022364.1, IPO8, AC012673.1, DDX11, DDX11-AS1, OVOS2P, DENND5B-AS1,
ETFBKMT, AMN1, AMN1-AS1, FGD4, AC046130.2, GXYLT1, SLC38A1, LOC124902923, ADCY6, ARF3, ENSG00000272822, KMT2D, MCRS1, CERS5, LIMA1, LARP4, DAZAP2, ACVR1B, NR4A1, IGFBP6, AAAS, SP1, CALCOCO1, AC012531.1, SCAT2,
ZNF385A, AC009779.5, BLOC1S1, ENSG00000258311, CD63, CD63-AS1, ORMDL2, SARNP, DNAJC14, TMEM198B, SUOX, RPS26, AC034102.3, ERBB3, MYL6, MYL6B-AS1, RNF41, CS, ENSG00000257303, ENSG00000144785, CNPY2, GLS2, ENSG00000285528, BAZ2A, NEMP1,
LRP1, STAT6, ARHGAP9, MARS1, MIR616, LOC128125814, CTDSP2, LINC03235, MON2, RXYLT1, LEMD3, AC026124.2, SLC35E3, LRRC10, ZFC3H1, THAP2, TBC1D15, OSBPL8, ENSG00000257526, ZDHHC17, CSRP2, AC124784.1, SYT1, ENSG00000257191, PPFIA2,
TMTC2, AC091214.1, LOC107984536, RASSF9, KITLG, LOC105369885, ENSG00000279939, ATP2B1, ATP2B1-AS1, ENSG00000257252, SOCS2, SOCS2-AS1, CEP83, CEP83-DT, NDUFA12, APAF1, IKBIP, GAS2L3, ARL1, WASHC3, HSP90B1, TTC41P, MIR3652, ALDH1L2, WASHC4,
AC011595.1, CKAP4, AC079174.1, MTERF2, PWP1, SSH1, GIT2, VPS29, RAD9B, ENSG00000278993, PPTC7, PPP1CC, ENSG00000257767, ALDH2, MAPKAPK5, MAPKAPK5-AS1, ENSG00000292259, NAA25, HECTD4, PTPN11, MED13L, FBXO21, RFC5, SRRM4, RPLP0,
PXN-AS1, RNU4-2, RNU4-1, TRIAP1, GATC, SRSF9, NRAV, AC069234.1, RNF34, KDM2B, ENSG00000286586, BCL7A, AC127002.2, DENR, RILPL2, RILPL1, DDX55, CCDC92, EP400, FBRSL1, PXMP2, POLE, ENSG00000256632, GOLGA3, ZNF891,
ZNF10, ENSG00000256825, ENSG00000234685, ENSG00000262619, LOC124903135, MIPEP, PCOTH, SPATA13, ENSG00000273167, RNF6, AL138966.2, ENSG00000223782, MTIF3, ENSG00000289827, SLC46A3, MTUS2, ENSG00000122043, HMGB1, FRY, ENSG00000237637, N4BP2L2, ENSG00000226968, STARD13, AL627232.1, SUPT20H,
UFM1, LINC00571, FREM2, WBP4, MTRF1, DGKH, ENOX1, AL162713.2, GTF2F2, TPT1, ENSG00000170919, AL138963.4, ESD, SUCLA2, SUCLA2-AS1, ITM2B, RB1, RB1-DT, FNDC3A, AL161421.1, RNY3P2, CDADC1, ENSG00000288743, RCBTB1, KPNA3,
AL136301.1, DLEU2, AL137060.3, AL158195.1, INTS6, INTS6-AS1, NEK3, VPS36, ENSG00000250299, ENSG00000273784, SUGT1, SUGT1-DT, TDRD3, LINC01074, AL158038.1, COMMD6, LOC124903183, CLN5, ENSG00000283208, FBXL3, MYCBP2-AS1, AL160159.1, GPR180, RAP2A, AL442067.3,
CFL1P8, ENSG00000274605, BIVM, POGLUT2, BIVM-ERCC5, ABHD13, AL161431.1, ANKRD10, TUBGCP3, GAS6, GAS6-DT, UPF3A, ENSG00000259060, RNASE6, NDRG2, HNRNPC, CHD8, TRAJ50, TRAJ51, RBM23, PRMT5, PRMT5-DT, ENSG00000258457, MYH7, THTPA,
DHRS4L1, CARMIL3, DCAF11, NRL, NFATC4, ENSG00000257523, LINC03199, HECTD1, DTD2, ENSG00000203546, ENSG00000258474, SNX6, BAZ1A, ENSG00000151327, PPP2R3C, PRORP, ENSG00000258790, TRAPPC6B, MIA2, MIA2-AS1, FBXO33, KLHL28, TOGARAM1, FKBP3, LRR1,
RPS29, SOS2, ATL1, NIN, TMX1, FRMD6, ENSG00000258537, STYX, FERMT2, ENSG00000285774, SOCS4, WDHD1, DLGAP5, FBXO34, FBXO34-AS1, AL161757.3, ACTR10, ARID4A, PSMA3-AS1, JKAMP, L3HYPDH, TRMT5, SLC38A6, HIF1A, ENSG00000258777,
HIF1A-AS3, PPP2R5E, ENSG00000261242, MTHFD1, ENSG00000234911, ZBTB25, CCDC196, PALS1, ENSG00000274666, ENSG00000287385, DDX18P1, EXD2, SRSF5, COX16, ADAM21, SYNJ2BP, SYNJ2BP-COX16, MED6, PCNX1, AC004825.2, SIPA1L1-AS1, MIDEAS, PTGR2, ENSG00000258653, ZNF410,
ABCD4, ISCA2, EIF2B2, ACYP1, ZC2HC1C, NEK9, AL049780.2, ENSG00000289340, ENSG00000259687, TTLL5, ERG28, ENSG00000258569, TMEM63C, POMT2, GSTZ1, AHSA1, VIPAS39, ALKBH1, SLIRP, AL136501.1, ENSG00000275198, RPS6KA5, PPP4R3A, GOLGA5, DDX24,
IFI27L1, ATG2B, GSKIP, PAPOLA, ENSG00000260806, VRK1, CCDC85C, AL160313.1, WARS1, WDR25, PPP2R5C, ENSG00000259088, AL118558.3, ENSG00000289482, ENSG00000258959, HSP90AA1, WDR20, KLC1, XRCC3, ATP5MJ, TMEM179, SIVA1, TEDC1, UBE3A, ENSG00000287280,
FAN1, ENSG00000215296, EMC7, PGBD4, ZNF770, ENSG00000259280, TSLIG3B, GPR176, GPR176-DT, SRP14, SRP14-DT, ENSG00000259409, BMF, KNL1, RAD51, RAD51-AS1, GCHFR, DNAJC17, ZFYVE19, ENSG00000251161, JMJD7-PLA2G4B, JMJD7, AC020659.2, ZNF106, HAUS2,
LRRC57, ENSG00000285942, STARD9, UBR1, TP53BP1, MFAP1, GOLM2, ENSG00000289277, CTDSPL2, ENSG00000259595, B2M, PATL2, RNU1-119P, SORD2P, AFG2B, SLC30A4, ENSG00000179362, CEP152, ENSG00000259700, SECISBP2L, GALK2, COPS2, ENSG00000259467, GABPB1, ENSG00000244879,
GABPB1-IT1, ENSG00000243027, LYSMD2, ARPP19, ENSG00000280362, CCPG1, PIERCE2, NEDD4, LINC03065, AC025271.4, POLR2M, MINDY2, MINDY2-DT, CCNB2, ENSG00000259675, AC103740.2, ENSG00000259498, DAPK2-AS1, CIAO2A, TRIP4, PIF1, RASL12, KBTBD13, RNU5B-1, HACD3,
SLC24A1, INTS14, RAB11A, MAP2K1, ZWILCH, RPL4, AAGAB, IQCH, RNU6-1, EWSAT1, U3, THAP10, HEXA, HEXA-AS1, ENSG00000260729, STOML1, UBL7, UBL7-DT, SNUPN, ENSG00000260235, ENSG00000187812, ENSG00000291009, SCAPER, IDH3A, SNHG21,
AC105339.6, C15orf40, ENSG00000260608, ENSG00000288850, BTBD1, MIR4515, SH3GL3, ZSCAN2, WDR73, ENSG00000259630, AKAP13, MRPS11, MRPL46, DET1, ENSG00000173867, ZNF774, SLCO3A1, ENSG00000289200, RGMA, AC009432.1, SYNM, ENSG00000259475, ADAMTS17, SELENOS, TM2D3,
ENSG00000289028, CAPN15, ENSG00000277142, WDR90, ENSG00000228201, STUB1, JMJD8, WDR24, Z92544.2, CIAO3, UBE2I, AC120498.9, TSR3, GNPTG, UQCC4, CLCN7, CRAMP1, MAPK8IP3, AL031710.2, NUBP2, SPSB3, TBL3, ENSG00000277602, E4F1, TEDC2,
ENSG00000260874, ENSG00000260565, SRRM2, SRRM2-AS1, ELOB, AC092117.1, LOC101929566, PKMYT1, ZNF200, SRL, VASN, MGRN1, METTL22, ABAT, ENSG00000140650, TMEM186, MRTFB, CEP20, ARL6IP1, ENSG00000260342, SMG1, GDE1, CCP110, LARP7P2, REXO5,
MOSMO, AC092119.3, PALB2, DCTN5, ENSG00000262587, LCMT1P1, KATNIP, GTF3C1, SH2B1, TUFM, HIRIP3, INO80E, CD2BP2, ENSG00000260219, TBC1D10B, SEPHS2, ZNF785, AC093249.2, FBRS, SRCAP, SRCAP-AS1, MIR762HG, MIR4519, FBXL19, FBXL19-AS1,
RUSF1, RUSF1-DT, AC074050.2, CLUHP3, KRABD5, PHKB, ITFG1, SIAH1, CNEP1R1, AKTIP, LINC02140, LOC105371272, NUP93, NUP93-DT, CETP, SLC38A7, DYNC1LI2, DYNC1LI2-DT, CDH16, CIAO2B, CES2, FBXL9P, TMEM208, ENSG00000280214, ACD,
PARD6A, GFOD2, THAP11, SLC12A4, PLA2G15, SLC7A6OS, PRMT7, CDH3, CDH3-AS1, PDPR, AARS1, DDX19B, DDX19A, DDX19A-DT, COG4, SF3B3, VAC14, PHLPP2, AC009097.4, IST1, PSMD7, PSMD7-DT, WDR59, AC009163.6, CPHXL2,
LOC112268165, SLC38A8, AC040169.3, MEAK7, LINC01082, AC093519.2, ENSG00000260795, ENSG00000289423, FBXO31, SLC7A5, CDT1, APRT, DPEP1, VPS9D1, ZNF276, MIR3183, RILP, TLCD2, DPH1, OVCA2, AC090617.10, AC090617.2, TSR1, ENSG00000289388, MNT,
CTNS, SHPK, ENSG00000262304, EMC6, TAX1BP3, NCBP3, MED11, RNF167, SLC25A11, PFN1, SPAG7, AC004771.4, KIF1C, ZNF232, ZNF232-AS1, DERL2, MIS12, TXNDC17, KIAA0753, LOC122526780, DVL2, EIF5A, PLSCR3, ENSG00000288748, ENSG00000288929,
KDM6B, PER1, ENSG00000263620, SNORD118, BORCS6, ENSG00000271002, RPL26, ENSG00000263809, ENSG00000288750, USP43, AC118755.2, AC002347.1, SCO1, ADPRM, LINC00670, ELAC2, RPL9P2, TRIM16, TTC19, ZSWIM7, NCOR1, ZNF624, AC098850.2, LINC03227, ENSG00000278864,
AC055811.3, MED9, ALKBH5, AC087164.1, PRPSAP2, ENSG00000230607, TMEM11, TMEM11-DT, MAP2K3, AC132825.2, MTND1P15, TNFAIP1, IFT20, SUPT6H, SDF2, RPL23A, SNORD42B, ERAL1, FAM222B, NUFIP2, RPL21P123, ATAD5, RPS17P3, ENSG00000277511, RHOT1,
LNCMB1, MYO1D, MYO1D-DT, SLFN5, AC022916.1, ENSG00000289211, AP2B1, TAF15, AC015849.2, PIGW, MYO19, SYNRG, AC243585.2, PSMB3, PIP4K2B, FBXL20, AC005288.1, MED1, CDK12, ERBB2, PGAP3, MIEN1, ORMDL3, LRRC3C, MED24,
NR1D1, CASC3, RARA, ENSG00000287644, KLHL11, CNP, STAT5B, AC099811.5, PLEKHH3, PSME3, AARSD1, PTGES3L-AARSD1, RUNDC1, PTGES3L, TMEM101, SLC25A39, GRN, FZD2, AC005180.2, MAP3K14, ENSG00000289729, WNT3, GOSR2, ENSG00000261886, ENSG00000262633,
ENSG00000262879, TBKBP1, SP2, ENSG00000264920, CDK5RAP3, NFE2L1, NFE2L1-DT, SKAP1, HOXB2, HOXB-AS3, CALCOCO2, SLC35B1, AC015795.1, ENSG00000204584, ENSG00000250282, SGCA, AC015909.3, COL1A1, ANKRD40, LUC7L3, TOB1, TOB1-AS1, AC005920.4, MBTD1, UTP18,
DGKE, C17orf67, CUEDC1, MTMR4, ENSG00000289147, ENSG00000290039, SMG8, MIR4729, DHX40, MIR21, USP32, BCAS3, TBX2, AC005746.2, ENSG00000267280, MED13, METTL2A, CYB561, TACO1, STRADA, CCDC47, PSMC5, FTSJ3, SMARCD2, ERN1,
ENSG00000289957, TEX2, ENSG00000291117, AMZ2P1, LINC02563, CEP112, PRKCA, PRKAR1A, NAT9, SLC38A12, SUMO2, NUP85, MRPS7, GGA3, MIF4GD, MIF4GD-DT, GRB2, ENSG00000265342, TMEM94, FBF1, SRP68, AANAT, UBE2O, SNHG16, JMJD6,
METTL23, TNRC6C, TMC6, ENSG00000279339, AC116025.2, ENDOV, RNF213-AS1, CHMP6, TEPSIN, NDUFAF8, MIR4740, NPLOC4, MCRIP1, ARHGDIA, DCXR, DCXR-DT, WDR45B, ENSG00000279613, THOC1, ENSG00000263884, TYMS, ENSG00000176912, AP001178.1, MYL12A, ENSG00000177337

Transcription factor: TBX5 (T-box transcription factor 5)
